Sp1/klf transcription factors (SP1-KLF)
Drosophila melanogaster, FlyBase gene groups

Identifier: FBgg0000301

Members (10):
btd, cbt, CG3065, CG42741, dar1, hkb, Klf15, luna, Sp1, Spps
